# negative regulation of axon extension involved in regeneration

Organism: Homo sapiens
Source: Gene Ontology annotations
Aspect: biological process
Evidence codes: IMP mutant phenotype

Any process that stops, prevents, or reduces the frequency, rate or extent of axon extension involved in regeneration.

Genes annotated directly (1):
- KIAA0319 (KIAA0319): acts upstream of or within, IMP PMID:28334068

Identifier: GO:0048692
Synonyms: down regulation of axon extension involved in regeneration; down-regulation of axon extension involved in regeneration; downregulation of axon extension involved in regeneration
Parent terms: is a negative regulation of axon extension; is a negative regulation of sprouting of injured axon
Regulates: negatively regulates axon extension involved in regeneration
